Organism: Rattus norvegicus
Source: Rat Genome Database disease ontology annotations
Evidence codes: ISO sequence orthology; ISS sequence or structural similarity

Genes annotated directly (2):
- Serpina12 (serpin family A member 12): ISO from ClinVar PMID:32247861
- Slurp1 (secreted Ly6/Plaur domain containing 1): ISO from OMIM; ISO from ClinVar PMID:11285253; ISS from MouseDO

Disease: mal de Meleda
A palmoplantar keratosis characterized by autosomal recessive inheritance of symmetric palmoplantar hyperkeratosis that progressively extends to the dorsal surfaces of hands and feet and ichthyotic changes elsewhere that has material basis in homozygous mutation in the SLURP1 gene on chromosome 8q24.
Identifier: DOID:0060862
Synonyms: ACROERYTHROKERATODERMA; hereditary palmoplantar keratoderma, Gamborg-Nielsen type; keratosis palmoplantaris transgrediens of Siemens; MDM; Meleda disease; palmoplantar keratoderma, Gamborg-Nielsen type
Parent terms: is a autosomal recessive disease; is a palmoplantar keratosis
